GO term: Atg12 transferase activity
Species: Mus musculus
Database: Gene Ontology annotations
Description: Catalysis of the transfer of ATG12 from one protein to another via the reaction X-ATG12 + Y = Y-ATG12 + X, where both X-ATG12 and Y-ATG12 are covalent linkages.
Identifier: GO:0019777
Parent terms: is a ubiquitin-like protein transferase activity
Child terms with annotated genes: Atg12 conjugating enzyme activity (1)
Aspect: molecular function
Evidence codes: IDA direct assay; IMP mutant phenotype; TAS traceable author statement

Genes annotated directly (2):
- Atg3 (autophagy related 3): enables, IDA PMID:20723759
- Atg10 (autophagy related 10): enables, IMP PMID:20723759; TAS
